Organism: Drosophila melanogaster
Source: Gene Ontology annotations
Aspect: cellular component
Further genes annotated only to more specific terms: 1516
Evidence codes: IEA electronic annotation

Genes annotated directly: located in, IEA (11):
Mcm6, HIP, Mcm7, HIP-R, Hsc70-1, rec, Trap1, Mcm3, shop, Mcm2, dpa

GO term: intracellular organelle lumen
An organelle lumen that is part of an intracellular organelle.
Identifier: GO:0070013
Parent terms: is a organelle lumen; part of intracellular organelle
Child terms with annotated genes: mitochondrial matrix (358); vacuolar lumen (2); endoplasmic reticulum lumen (50); Golgi lumen (1); microbody lumen (7); organelle envelope lumen (54); nuclear lumen (1064); cytoplasmic vesicle lumen (1)
